# SH3 domain

Organism: Caenorhabditis elegans
Source: WormEnrichr library InterPro Domains 2019
Set type: genes whose proteins contain a domain or belong to a family

Genes (25):
abl-1, stam-1, dlg-1, toca-1, ape-1, prx-13, ark-1, lin-2, src-1, unc-57, vav-1, nphp-1, unc-89, src-2, ced-2, csk-1, fut-8, rrc-1, mlk-1, plc-3, hum-6, sem-5, toca-2, sid-3, lst-4
